microRNA set: RP11-769O8.1
Species: Homo sapiens
Database: miEAA, NPInter mature

microRNAs (2):
hsa-miR-186-3p hsa-miR-19b-1-5p
